retinoblastoma cell line
Homo sapiens, Harmonizome dataset TISSUES Text-mining Tissue Protein Expression Evidence Scores

Set type: tissue
Association: protein-tissue associations from automated text-mining of biomedical literature
Measurement: association by text-mining

Genes (164):
DDX1, RBP3, RB1, MYCN, NRL, OPN1LW, OPN1MW2, OPN1MW, ABCF3, GNAT2, BHLHE23, ASMT, FABP12, PDE6A, MDM4, ABCF1, TP53, ARR3, EGFLAM, OPN1SW, CRX, GRIK5, SLC5A6, SAG, RHO,
ABCB10, CRHR1, TRHDE, PDE6G, DDX47, MDM2, ELK1, ABCF2, ENO2, SNRNP200, ABCB7, GNAT1, DRD4, EPCAM, GRK3, GTSE1, ABCG2, PAX6, ABCA12, CASP3, DRAM1, MVP, DDX53, ANOS1, KIRREL2,
E2F4, MIR191, NR2E1, TFAP2B, PGPEP1, ABCA7, CRH, RCVRN, TOP1, FADS2, PPOX, RD3, MIRLET7C, TFF2, SLC1A7, ABCE1, TFF1, JAG2, MYH10, MIR22, MSI1, RCOR1, BAX, FABP9, NUTM1,
MIR10B, CDKN2A, OTX2, ANXA5, TICAM2, NR2E3, KIRREL1, AANAT, DEK, VSX2, ACACB, ADRA2C, ABCC1, UCN, DCT, UCN3, NFATC3, INS, RELN, SLC1A6, PDCD1LG2, CALM3, CALM2, CALM1, CDKN1A,
SNCG, HMGA2, MEIS1, NOVA2, PARP1, KDM1A, IRS1, MAP2, E2F3, ROCK2, CACNA1G, H3-7, H3-3A, H3-3B, EP300, SNAI1, CAPNS1, SLC1A2, GLB1, NEFL, CRYAA, TGFBR2, BIRC5, AKT1, CD177,
SERPINB1, NDRG1, FLT4, NCOR1, PHYH, FGF3, GRIN2D, CXADR, NANOG, MCM2, IGF1, ROCK1P1, SFRP2, FN1, CDK1, CCNE1, RHAG, BCL2L11, MIR17, IKBKG, MMP2, MCRIP2, MAP1LC3B, ROCK1, FOLR1,
CD82, RACK1, CD70, TNFSF9, INSR, FGFR4, GRIK1, FKBP1A, CASP6, FECH, CYLD, EPHA2, CDC25A, ABCC4
